# positive regulation of CD8-positive, alpha-beta T cell differentiation

Organism: Sus scrofa
Source: Gene Ontology annotations
Aspect: biological process
Evidence codes: IEA electronic annotation

Any process that activates or increases the frequency, rate or extent of CD8-positive, alpha-beta T cell differentiation.

Genes annotated directly (2):
- CBFB (core-binding factor subunit beta): involved in, IEA
- RUNX3 (RUNX family transcription factor 3): involved in, IEA

Identifier: GO:0043378
Synonyms: positive regulation of CD8-positive T lymphocyte differentiation; positive regulation of CD8-positive T-cell differentiation; positive regulation of CD8-positive T-lymphocyte differentiation; positive regulation of CD8-positive, alpha beta T lymphocyte differentiation; positive regulation of CD8-positive, alpha beta T-cell differentiation; positive regulation of CD8-positive, alpha beta T-lymphocyte differentiation
Parent terms: is a regulation of CD8-positive, alpha-beta T cell differentiation; is a positive regulation of alpha-beta T cell differentiation; is a positive regulation of CD8-positive, alpha-beta T cell activation
Regulates: positively regulates CD8-positive, alpha-beta T cell differentiation
